GO term: glial cell-neuron signaling
Species: Rattus norvegicus
Database: Gene Ontology annotations
Description: Cell-cell signaling that mediates the transfer of information from a glial cell to a neuron. This signaling has been shown to be mediated by various molecules, depending on which glial cells release them, and in which tissues the signaling occurs, e.g. microglial cell-derived nerve growth factor (NGF) in the retina, or microglial cell-derived superoxide ions in the cerebellum.
Identifier: GO:0150098
Synonyms: glia-neuron signaling; glia-neuron signalling; glia-neurone signaling; glia-neurone signalling; glial cell- neuron signalling; glial cell-neurone signalling
Parent terms: is a cell-cell signaling
Child terms with annotated genes: astrocyte-dopaminergic neuron signaling (3)
Aspect: biological process
Evidence codes: ISO sequence orthology

Genes annotated directly (1):
- Tnfrsf1b (TNF receptor superfamily member 1B): involved in, ISO

Further genes annotated to more specific terms (3):
Ctnnb1, Fzd1, Wnt1
